Organism: Schizosaccharomyces pombe
Source: PomBase single-locus phenotype annotations

Genes whose perturbation gives this phenotype (1):
- fim1 (fimbrin): fim1-A2 (partial_amino_acid_deletion, Not assayed or wild type, microscopy) PMID:21642440; fim1-EA1 (partial_amino_acid_deletion, Not assayed or wild type, microscopy) PMID:21642440

Phenotype: decreased actin filament bundle assembly
A cellular process phenotype observed in the vegetative growth phase of the life cycle in which the assembly of actin filament bundles is decreased.
Identifier: FYPO:0005980
Synonyms: actin bundling decreased; decreased actin bundling; decreased actin filament bundle assembly during vegetative growth; reduced filament bundle assembly
Parent terms: is a abnormal actin filament bundle assembly
